Relations of Homo sapiens LINC00673 in curated interaction databases, through Pathway Commons

LINC00673 interacts with PRPF19 (BioGRID) [PMID 27213290]; PTPN11 (BioGRID) [PMID 27213290].